# leber congenital amaurosis

Organism: Homo sapiens
Source: Harmonizome dataset DISEASES Curated Gene-Disease Association Evidence Scores
Set type: disease
Association: gene-disease associations by integrating evidence from manual literature curation
Measurement: association by literature curation

A retinal disease that is characterized by nystagmus, sluggish or no pupillary responses, and severe vision loss or blindness. (Human Disease Ontology, DOID_14791)

Genes (20):
- AIPL1 (AIP like 1 HSP90 co-chaperone)
- CEP290 (centrosomal protein 290)
- CNGA3 (cyclic nucleotide gated channel subunit alpha 3)
- CRB1 (crumbs cell polarity complex component 1)
- CRX (cone-rod homeobox)
- GDF6 (growth differentiation factor 6)
- GUCY2D (guanylate cyclase 2D, retinal)
- IMPDH1 (inosine monophosphate dehydrogenase 1)
- KCNJ13 (potassium inwardly rectifying channel subfamily J member 13)
- LCA5 (lebercilin LCA5)
- LRAT (lecithin retinol acyltransferase)
- MYO7A (myosin VIIA)
- NMNAT1 (nicotinamide nucleotide adenylyltransferase 1)
- RD3 (RD3 regulator of GUCY2D)
- RDH12 (retinol dehydrogenase 12)
- RPE65 (retinoid isomerohydrolase RPE65)
- RPGRIP1 (RPGR interacting protein 1)
- SDCCAG8 (SHH signaling and ciliogenesis regulator SDCCAG8)
- SPATA7 (spermatogenesis associated 7)
- TULP1 (TUB like protein 1)
